# BIN1 (bridging integrator 1)

Organism: Homo sapiens
Source: RegNetwork

Targets (30):
- ABL1 (ABL proto-oncogene 1, non-receptor tyrosine kinase)
- AMPH (amphiphysin)
- AP2A1 (adaptor related protein complex 2 subunit alpha 1)
- AP2A2 (adaptor related protein complex 2 subunit alpha 2)
- ASAP2 (ArfGAP with SH3 domain, ankyrin repeat and PH domain 2)
- ATXN2 (ataxin 2)
- BIN1 (bridging integrator 1)
- CUX1 (cut like homeobox 1)
- DLGAP4 (DLG associated protein 4)
- DNM1 (dynamin 1)
- DNM2 (dynamin 2)
- FBP1 (fructose-bisphosphatase 1)
- ITGA1 (integrin subunit alpha 1)
- ITGA3 (integrin subunit alpha 3)
- ITGA6 (integrin subunit alpha 6)
- MAP4K3 (mitogen-activated protein kinase kinase kinase kinase 3)
- MYC (MYC proto-oncogene, bHLH transcription factor)
- PLD2 (phospholipase D2)
- PTK2 (protein tyrosine kinase 2)
- RAP1A (RAP1A, member of RAS oncogene family)
- RIN2 (Ras and Rab interactor 2)
- RIN3 (Ras and Rab interactor 3)
- SH3GL2 (SH3 domain containing GRB2 like 2, endophilin A1)
- SH3GLB1 (SH3 domain containing GRB2 like, endophilin B1)
- SNX4 (sorting nexin 4)
- SOS1 (SOS Ras/Rac guanine nucleotide exchange factor 1)
- SYN1 (synapsin I)
- SYNJ1 (synaptojanin 1)
- TP73 (tumor protein p73)
- XRCC4 (X-ray repair cross complementing 4)
